# PARP1 (poly(ADP-ribose) polymerase 1) (part 1 of 2)

Organism: Homo sapiens
Source: TFLink, small- and large-scale evidence

Targets (5405):
A1BG, A1CF, A3GALT2, A4GNT, AAAS, AAGAB, AARD, AARSD1, AATF, ABAT, ABCA12, ABCA13, ABCA2, ABCA5, ABCA6, ABCA9, ABCB5, ABCB9, ABCC1, ABCC10, ABCC12, ABCC2, ABCC4, ABCC5, ABCC9,
ABCF3, ABCG1, ABCG4, ABHD10, ABHD12, ABHD14A, ABHD14A-ACY1, ABHD14B, ABHD16A, ABHD2, ABI3BP, ABL2, ABLIM3, ABR, ABTB2, ACACA, ACACB, ACAD10, ACAD8, ACAD9, ACADS, ACADVL, ACAP3, ACAT1, ACBD4,
ACBD5, ACBD6, ACCS, ACD, ACE, ACHE, ACKR1, ACKR2, ACKR4, ACLY, ACO2, ACOT12, ACOT2, ACOT6, ACOX1, ACOX2, ACOX3, ACP2, ACP6, ACP7, ACSF2, ACSF3, ACSL6, ACSM1, ACSM2A,
ACSS3, ACTB, ACTBL2, ACTG1, ACTL6A, ACTR2, ACTR5, ACVR1B, ACYP1, ADAM15, ADAM32, ADAM9, ADAMTS12, ADAMTS13, ADAMTS15, ADAMTS17, ADAMTS18, ADAMTS19, ADAMTS3, ADAMTS6, ADAMTS7, ADAMTS8, ADAMTSL3, ADAMTSL4, ADAMTSL5,
ADAP1, ADAP2, ADARB1, ADAT2, ADAT3, ADCK5, ADCY1, ADCY10, ADCY2, ADCY3, ADCY5, ADCY6, ADCY8, ADD1, ADGRB1, ADGRE3, ADGRF1, ADGRF3, ADGRG5, ADGRG6, ADGRG7, ADHFE1, ADK, ADNP, ADO,
ADORA1, ADPGK, ADPRHL1, ADRA1B, ADRB2, ADTRP, AEBP1, AEN, AFDN, AFG2A, AFG2B, AGBL2, AGBL5, AGER, AGGF1, AGO1, AGO2, AGPAT1, AGPAT3, AGR3, AGT, AGTR1, AHI1, AHNAK, AHR,
AHRR, AIDA, AIF1, AIM2, AJUBA, AK1, AK5, AK7, AKAP12, AKAP13, AKAP6, AKAP8, AKAP9, AKIRIN1, AKR1B1, AKR1C3, AKT1, AKT1S1, AKT2, ALAD, ALCAM, ALDH18A1, ALDH1A2, ALDH1A3, ALDH3A2,
ALDH3B1, ALDH3B2, ALDH5A1, ALDH7A1, ALDH9A1, ALDOA, ALG10, ALG10B, ALG3, ALG9, ALKBH3, ALKBH4, ALKBH7, ALOX12B, ALPK2, ALPK3, ALPL, ALS2, AMBP, AMBRA1, AMER3, AMN1, AMOTL1, AMOTL2, AMPD3,
AMZ1, AMZ2, ANAPC11, ANAPC2, ANAPC5, ANAPC7, ANGEL1, ANGEL2, ANGPT1, ANGPTL1, ANGPTL2, ANGPTL6, ANHX, ANK1, ANK2, ANK3, ANKDD1A, ANKH, ANKHD1, ANKHD1-EIF4EBP3, ANKLE2, ANKMY1, ANKRD11, ANKRD13A, ANKRD13B,
ANKRD16, ANKRD2, ANKRD24, ANKRD26, ANKRD28, ANKRD36B, ANKRD46, ANKRD52, ANKRD55, ANKRD61, ANKRD9, ANKS1B, ANKS4B, ANKUB1, ANKZF1, ANLN, ANO1, ANO10, ANO3, ANO4, ANO5, ANO6, ANP32A, ANP32E, ANTXR2,
ANXA1, ANXA2, ANXA6, AOAH, AOC3, AOPEP, AOX1, AP1B1, AP1G1, AP2A2, AP2B1, AP3M1, AP3M2, AP5Z1, APBA2, APBB1, APC, APEH, APH1A, APH1B, API5, APLP1, APLP2, APOBEC4, APOD,
APOH, APOL2, APPBP2, APPL2, APTX, AQP1, AQP5, AQP6, ARAP1, ARB2A, ARC, ARCN1, ARF1, ARF3, ARFIP1, ARGLU1, ARHGAP11B, ARHGAP17, ARHGAP19, ARHGAP21, ARHGAP22, ARHGAP23, ARHGAP26, ARHGAP27, ARHGAP32,
ARHGAP44, ARHGAP5, ARHGDIA, ARHGEF10L, ARHGEF11, ARHGEF12, ARHGEF2, ARHGEF4, ARID1A, ARID2, ARID4B, ARIH1, ARK2N, ARL11, ARL14EP, ARL15, ARL2, ARL2-SNX15, ARL5B, ARL6, ARL8A, ARMC3, ARMC5, ARMH1, ARNT,
ARPC4, ARPC5, ARPP21, ARRB1, ARRDC1, ARRDC3, ARSB, ARSG, ARSI, ARTN, ASAH2B, ASAP1, ASB16, ASB4, ASB7, ASB8, ASCC2, ASCL5, ASH1L, ASH2L, ASPG, ASPH, ASPSCR1, ASTE1, ASTL,
ASTN2, ASXL1, ATAD1, ATAD2, ATAD3A, ATAD3C, ATAT1, ATF6B, ATF7, ATF7-NPFF, ATF7IP2, ATG101, ATG12, ATG13, ATG16L2, ATG2B, ATG4B, ATG9B, ATL1, ATL2, ATMIN, ATOSA, ATOX1, ATP10A, ATP10D,
ATP11B, ATP13A1, ATP13A3, ATP13A4, ATP1A2, ATP1A3, ATP1B1, ATP1B3, ATP2A2, ATP2B2, ATP2C1, ATP5F1B, ATP5MJ, ATP5PD, ATP5PO, ATP6AP1L, ATP6V0A1, ATP6V0B, ATP6V0D1, ATP6V0D2, ATP6V1C1, ATP6V1D, ATP6V1E1, ATP6V1G3, ATP6V1H,
ATP7B, ATP8B2, ATP8B4, ATP9B, ATPAF1, ATPAF2, ATPSCKMT, ATR, ATRNL1, ATXN10, ATXN2, ATXN2L, AURKAIP1, AVPI1, AXIN2, AZIN1, B3GALNT2, B3GALT6, B3GAT1, B3GAT2, B3GNT5, B4GALNT1, B4GALT4, B4GALT7, B9D1,
B9D2, BAALC, BACH1, BAHD1, BAIAP2, BANF1, BANP, BAP1, BAP18, BARD1, BATF3, BAZ1A, BAZ1B, BAZ2A, BAZ2B, BBIP1, BBLN, BBOF1, BBS1, BBS10, BBS5, BBS9, BBX, BCAN, BCAP31,
BCAR1, BCAR3, BCAS1, BCAS3, BCAT1, BCAT2, BCHE, BCKDHA, BCL2, BCL2L11, BCL3, BCL7B, BCLAF3, BDH1, BECN1, BEND7, BEST3, BFSP2, BHLHE40, BHMT2, BICC1, BICD1, BICDL1, BICRAL, BIN1,
BIRC2, BIRC6, BLM, BLOC1S1, BLOC1S4, BLOC1S5, BLOC1S5-TXNDC5, BLTP2, BLTP3B, BLVRA, BMF, BMP1, BMP4, BMP7, BMPR1B, BMX, BNC2, BNIP2, BNIPL, BOC, BOLA1, BORCS7, BORCS7-ASMT, BPNT1, BPNT2,
BPTF, BRAP, BRAT1, BRCA1, BRCA2, BRD2, BRD3OS, BRD8, BRD9, BRF1, BRF2, BRI3, BRICD5, BRINP2, BRME1, BROX, BRPF3, BRSK2, BRWD1, BTAF1, BTBD19, BTBD3, BTC, BTD, BTG1,
BTG3, BTN2A2, BTN3A1, BTNL8, BTRC, BUD23, C10orf53, C10orf71, C11orf52, C11orf91, C12orf42, C12orf56, C12orf76, C16orf89, C16orf95, C17orf100, C17orf75, C1D, C1GALT1, C1orf105, C1orf116, C1orf174, C1orf21, C1orf50, C1orf53,
C1orf54, C1QL4, C1QTNF1, C1R, C1S, C2, C21orf58, C22orf15, C2CD2, C2CD2L, C2CD3, C2CD4A, C2CD4D, C2CD5, C3, C3orf38, C3orf85, C4BPA, C5, C5orf34, C5orf58, C5orf67, C6, C6orf52, C6orf62,
C7, C8orf34, C8orf89, C9, CA1, CA13, CA14, CAB39, CAB39L, CABCOCO1, CABLES2, CABP4, CABYR, CACNA1E, CACNA1H, CACNA2D1, CACNB2, CACNB3, CACNG2, CACYBP, CAD, CADM1, CALB1, CALB2, CALCA,
CALCOCO1, CALCOCO2, CALM1, CALM2, CALM3, CAMK2B, CAMK2G, CAMKMT, CAMSAP1, CAMSAP2, CAPN5, CAPN7, CAPRIN1, CAPRIN2, CAPS2, CARD10, CARD8, CARS2, CASD1, CASKIN2, CASP12, CASP3, CASP6, CAST, CASZ1,
CATSPERD, CATSPERE, CBFB, CBLL1, CBX1, CBX3, CBX5, CBY1, CC2D2B, CCAR1, CCAR2, CCDC107, CCDC122, CCDC124, CCDC125, CCDC127, CCDC13, CCDC136, CCDC137, CCDC14, CCDC149, CCDC15, CCDC152, CCDC171, CCDC174,
CCDC179, CCDC180, CCDC183, CCDC185, CCDC187, CCDC197, CCDC198, CCDC24, CCDC25, CCDC27, CCDC28B, CCDC3, CCDC32, CCDC47, CCDC51, CCDC54, CCDC57, CCDC59, CCDC6, CCDC62, CCDC77, CCDC81, CCDC85B, CCDC85C, CCDC86,
CCDC88A, CCDC88C, CCDC89, CCDC92, CCDC93, CCDC97, CCL13, CCL16, CCL23, CCL26, CCL3, CCL3L1, CCL5, CCM2, CCN4, CCNB3, CCNC, CCND3, CCNDBP1, CCNE2, CCNJ, CCNJL, CCNK, CCNL1, CCNO,
CCPG1, CCR10, CCR3, CCSAP, CCSER1, CCT2, CCT3, CCT5, CCT6B, CCT8, CD14, CD1C, CD2AP, CD34, CD44, CD46, CD47, CD55, CD58, CD59, CD6, CD63, CD7, CD74, CD79B,
CD80, CD81, CD86, CD93, CD99L2, CDC123, CDC16, CDC25C, CDC26, CDC27, CDC42BPA, CDC42SE1, CDC73, CDCA7L, CDH1, CDH12, CDH15, CDH26, CDH3, CDH6, CDH9, CDHR1, CDK1, CDK10, CDK12,
CDK13, CDK17, CDK2AP1, CDK3, CDK5RAP1, CDK5RAP2, CDK5RAP3, CDKL3, CDKN1A, CDKN2A, CDKN2C, CDKN3, CDR2, CDYL, CEACAM21, CEACAM7, CEBPD, CELF1, CELF2, CELF3, CEMIP, CENPE, CENPF, CENPH, CENPO,
CENPU, CEP104, CEP112, CEP131, CEP152, CEP164, CEP170, CEP250, CEP290, CEP295, CEP350, CEP63, CEP70, CEP76, CEP83, CEP85L, CERS3, CERS5, CERS6, CES1, CFAP119, CFAP144, CFAP20, CFAP221, CFAP251,
CFAP298, CFAP298-TCP10L, CFAP410, CFAP418, CFAP45, CFAP46, CFAP47, CFAP61, CFAP69, CFAP70, CFAP73, CFAP74, CFAP77, CFAP91, CFAP96, CFAP97D2, CFAP99, CFDP1, CFLAR, CGA, CGAS, CGGBP1, CGN, CH25H, CHAF1A,
CHAT, CHCHD10, CHCHD2, CHCHD3, CHCT1, CHD1, CHD1L, CHD2, CHD6, CHD7, CHIT1, CHKB, CHLSN, CHMP1A, CHMP2B, CHN2, CHODL, CHRAC1, CHRM3, CHRNA5, CHRNA7, CHRNB1, CHRNB2, CHRNB4, CHST10,
CHST15, CHTOP, CHUK, CIAO2A, CIAO3, CIBAR1, CIITA, CILP, CIMAP1C, CIMIP2B, CIMIP7, CINP, CIROZ, CISD2, CIT, CITED2, CITED4, CIZ1, CKAP5, CLBA1, CLDN10, CLDN11, CLDN25, CLDN3, CLDN4,
CLDN7, CLEC19A, CLGN, CLIC1, CLIC3, CLINT1, CLIP1, CLK2, CLK3, CLLU1, CLMN, CLMP, CLNS1A, CLOCK, CLP1, CLPB, CLPTM1, CLPTM1L, CLTB, CLTC, CLU, CLUH, CLVS1, CLXN, CMAS,
CMBL, CMC1, CMC2, CMIP, CMSS1, CMTM4, CNBD2, CNDP2, CNGA1, CNGB3, CNIH3, CNKSR2, CNNM2, CNOT12, CNOT2, CNOT8, CNOT9, CNP, CNTD1, CNTLN, CNTN1, CNTN2, CNTN3, CNTN4, CNTNAP1,
CNTNAP2, CNTNAP4, CNTRL, COA3, COCH, COG2, COG4, COG5, COG6, COL12A1, COL16A1, COL1A1, COL1A2, COL20A1, COL22A1, COL27A1, COL28A1, COL2A1, COL4A1, COL4A2, COL5A1, COL6A3, COL9A1, COLEC10, COLEC11,
COMMD1, COMMD2, COMMD5, COMMD6, COMMD7, COMP, COMTD1, COP1, COPA, COPB2, COPS3, COPS5, COPS7B, COPZ2, COQ4, COQ6, COQ8A, COQ8B, CORIN, CORO1A, CORO1C, CORO6, COTL1, COX11, COX14,
COX20, COX6A2, COX6C, COXFA4, CP, CPA6, CPAMD8, CPB1, CPE, CPEB1, CPED1, CPLANE1, CPN1, CPNE3, CPNE4, CPNE7, CPSF1, CPSF2, CPSF6, CPT1A, CPVL, CR2, CRABP2, CRADD, CRB1,
CREB3L1, CREB3L4, CREB5, CREBBP, CREBRF, CREG1, CRHR1, CRIP3, CRIPAK, CRIPT, CRISPLD1, CROCC, CROT, CRP, CRTAM, CRTC2, CRY1, CRYAB, CRYBA1, CRYGS, CRYL1, CRYM, CRYZL1, CS, CSF3,
CSHL1, CSMD1, CSMD3, CSNK1G1, CSNK2A1, CSPG5, CSPP1, CSRP1, CSTF1, CSTF2T, CTBP1, CTCFL, CTDSP1, CTDSP2, CTDSPL2, CTNNA1, CTNNA2, CTNNAL1, CTNNB1, CTNNBIP1, CTNNBL1, CTSA, CTSC, CTSH, CTSK,
CTSS, CTSZ, CTTN, CUBN, CUEDC1, CUEDC2, CUL3, CUL4A, CUL5, CUL9, CUTA, CWC15, CWC25, CWF19L2, CX3CL1, CXADR, CXCL1, CXCL12, CXCL3, CXXC1, CXXC5, CYB5R1, CYB5R2, CYC1, CYFIP1,
CYFIP2, CYP11B1, CYP19A1, CYP2B6, CYP2C8, CYP2U1, CYP4B1, CYP4F3, CYP4F8, CYP4X1, CYP8B1, CYREN, CYRIB, CYSRT1, CYTH3, CYTIP, DAAM1, DAAM2, DAB1, DAB2, DAB2IP, DAGLB, DALRD3, DAP3, DARS1,
DBF4, DBH, DBNDD1, DBNDD2, DBNL, DCAF12, DCAF6, DCAF7, DCAF8, DCC, DCLK3, DCLRE1B, DCN, DCP1A, DCTN1, DCTN4, DDB1, DDB2, DDC, DDHD2, DDR1, DDX18, DDX19A, DDX19B, DDX23,
DDX25, DDX28, DDX3X, DDX4, DDX5, DDX50, DDX54, DDX56, DDX60L, DECR1, DEDD, DEF8, DEFB112, DEFB129, DENND1A, DENND1B, DENND2B, DENND2C, DENND3, DENND4B, DENND5B, DENR, DEPDC5, DESI2, DGAT1,
DGKA, DGKB, DGKD, DGKE, DGKG, DGKH, DGKZ, DGLUCY, DHRS11, DHRS3, DHTKD1, DHX30, DHX35, DHX36, DHX37, DHX38, DHX40, DHX58, DHX8, DHX9, DIAPH1, DICER1, DIP2B, DIP2C, DISP2,
DKKL1, DLAT, DLC1, DLG1, DLG2, DLG3, DLG4, DLG5, DMAP1, DMC1, DMGDH, DMTF1, DMXL1, DMXL2, DNAAF1, DNAAF11, DNAAF19, DNAAF4, DNAAF5, DNAH11, DNAH17, DNAH2, DNAH3, DNAJA1, DNAJA2,
DNAJA4, DNAJB1, DNAJB11, DNAJB4, DNAJB5, DNAJC1, DNAJC13, DNAJC17, DNAJC19, DNAJC2, DNAJC24, DNAJC25, DNAJC25-GNG10, DNAJC9, DNASE1L3, DNHD1, DNM2, DNM3, DNMT1, DNTT, DNTTIP1, DOC2A, DOCK1, DOCK4, DOCK6,
DOCK7, DOCK8-AS1, DOCK9, DOK3, DOLPP1, DOP1A, DOP1B, DPAGT1, DPCD, DPEP1, DPF1, DPH1, DPH7, DPM2, DPP9, DPY19L1, DPY19L3, DPYS, DPYSL3, DRC12, DRC3, DRC8, DRC9, DRD2, DRD5,
DRG2, DRGX, DSC2, DSCC1, DSCR4, DSCR8, DSE, DSN1, DSP, DST, DSTYK, DTWD1, DTX1, DUS1L, DUS3L, DUSP12, DUSP14, DUSP21, DUSP22, DUSP23, DUSP26, DUSP3, DUSP6, DUT, DYM,
DYNC1H1, DYNC2H1, DYNC2I2, DYNLT2B, DYNLT4, DYRK2, DYRK3, DYSF, DZANK1, DZIP1L, DZIP3, E2F1, E2F3, E2F4, E2F6, E2F8, EAF2, EARS2, EBAG9, EBF1, EBF2, EBF4, EBI3, ECD, ECE1,
ECE2, ECHDC3, ECI1, EDARADD, EDEM3, EDN1, EEA1, EED, EEF1A1, EEF1AKMT3, EEF1AKMT4, EEF1AKMT4-ECE2, EEF1D, EEF1E1, EEF1E1-BLOC1S5, EEF1G, EEF2K, EEIG1, EEPD1, EFCAB10, EFCAB11, EFCAB13, EFCAB3, EFCAB5, EFCAB7,
EFCAB8, EFCAB9, EFEMP1, EFHB, EFL1, EFNB2, EFR3A, EFR3B, EGFL8, EGLN1, EGR2, EHD1, EHD2, EHF, EHHADH, EHMT1, EID3, EIF1, EIF1AD, EIF1B, EIF2A, EIF2AK1, EIF2AK4, EIF2B5, EIF2D,
EIF2S2, EIF3B, EIF3E, EIF3F, EIF3J, EIF3L, EIF3M, EIF4A2, EIF4B, EIF4E1B, EIF4EBP1, EIF4G1, EIF4G3, EIF4H, EIF5, EIF5B, ELAC2, ELK3, ELK4, ELMO1, ELMO2, ELMO3, ELMOD3, ELOB, ELOVL1,
ELOVL7, ELP1, ELP2, EMC1, EMC4, EMC7, EME2, EMG1, EML1, EML2, EML5, EML6, EMSY, ENAH, ENDOD1, ENDOG, ENKD1, ENPP2, ENPP4, ENPP5, ENSA, ENTPD3, ENTPD5, ENTPD6, ENTPD7,
ENTPD8, ENTR1, ENTREP1, ENY2, EP300, EP400, EP400P1, EPB41L1, EPB41L2, EPB41L4B, EPB42, EPC2, EPHA4, EPHB1, EPHX1, EPM2AIP1, EPN2, EPOP, EPPIN, EPPK1, EPS8, EPS8L3, EPX, EPYC, ERAL1,
ERAP1, ERBB2, ERBB3, ERCC1, ERCC4, ERCC5, ERCC6, ERCC8, ERFL, ERG, ERGIC1, ERGIC2, ERH, ERLIN1, ERLIN2, ERMAP, ERN1, ERO1A, ERO1B, ESAM, ESCO1, ESM1, ESPNL, ESR2, ESRRB,
ESRRG, ESYT2, ETFB, ETFBKMT, ETHE1, ETNK1, ETNK2, ETS2, ETV1, ETV4, ETV5, ETV7, EVA1C, EVL, EVPLL, EWSR1, EXOC2, EXOC3, EXOC3L2, EXOC4, EXOC5, EXOC7, EXOSC3, EXOSC4, EXOSC8,
EXT1, EXT2, EXTL1, EXTL2, EXTL3, EYA1, EYA2, EYA4, EZH1, F11R, F12, F2, F2RL1, F2RL2, F3, FA2H, FAAH2, FABP5, FADS1, FADS2, FADS3, FAF2, FAIM, FAIM2, FAM107B,
FAM110A, FAM110B, FAM110C, FAM111A, FAM114A2, FAM131A, FAM131C, FAM13A, FAM13B, FAM13C, FAM149B1, FAM151B, FAM167A, FAM168B, FAM169A, FAM171A2, FAM174A, FAM174C, FAM177A1, FAM177B, FAM186A, FAM186B, FAM187A, FAM193B, FAM216A,
FAM217A, FAM219B, FAM221A, FAM221B, FAM227A, FAM227B, FAM228B, FAM229B, FAM32A, FAM3A, FAM47E, FAM53C, FAM89A, FANCA, FANCD2, FAR1, FAR2, FARP1, FARS2, FARSA, FARSB, FASN, FASTK, FASTKD1, FASTKD3,
FASTKD4, FAT3, FAT4, FAU, FAXDC2, FBH1, FBL, FBLN2, FBLN5, FBN1, FBRS, FBRSL1, FBXL15, FBXL2, FBXL6, FBXL7, FBXO22, FBXO3, FBXO31, FBXO32, FBXO33, FBXO38, FBXO43, FBXO9, FBXW11,
FBXW12, FBXW2, FBXW5, FBXW8, FCAMR, FCGR3A, FCGRT, FCHO2, FCHSD1, FCHSD2, FCRL1, FCRL6, FCRLB, FCSK, FDXR, FEM1A, FEN1, FERMT1, FERMT2, FEZ1, FEZ2, FGD4, FGD6, FGF13, FGF19,
FGF9, FGFBP2, FGFR1, FGFR4, FHIP2B, FHL5, FHOD1, FIBP, FIG4, FIGLA, FIGNL1, FIMP1, FIRRM, FJX1, FKBP11, FKSG54, FLAD1, FLI1, FLII, FLNB, FLOT1, FLOT2, FLRT2, FLT3LG, FLVCR1,
FLVCR2, FLYWCH1, FMN2, FMNL1, FMNL3, FMO2, FMO5, FMOD, FN1, FNDC1, FNDC3A, FNDC3B, FNDC8, FNTA, FNTB, FOCAD, FOLH1, FOS, FOSB, FOXJ1, FOXK1, FOXK2, FOXL2NB, FOXM1, FOXN1,
FOXN3, FOXO1, FOXO3, FOXP1, FOXP2, FOXP4, FOXQ1, FOXRED1, FPGS, FRA10AC1, FREM1, FRMD1, FRMD4A, FRMD4B, FRMPD1, FRS2, FRYL, FSAF1, FSCN1, FSD1L, FSHB, FST, FSTL3, FSTL4, FTMT,
FTSJ3, FUBP3, FUS, FUT8, FXR1, FYN, FYTTD1, FZD6, FZR1, G2E3, G6PC2, G6PD, GAA, GABBR1, GABPA, GABPB2, GABRA5, GABRG3, GABRR3, GAK, GAL3ST1, GALC, GALK1, GALNS, GALNT10,
GALNT11, GALNT17, GALNT2, GALNT3, GALNT6, GANAB, GAPDH, GAPVD1, GARIN2, GARNL3, GARS1, GAS2, GAS2L2, GAS2L3, GAS6, GAS7, GATAD2B, GATB, GATC, GATM, GBA1, GBE1, GBGT1, GBP1, GBP3,
GBP5, GCA, GCC1, GCC2, GCK, GCLC, GCNT1, GCNT3, GDAP1, GDF10, GDF15, GDF5, GDF9, GEMIN5, GEMIN8, GFAP, GFM1, GFOD2, GFRA1, GGA2, GGA3, GGCT, GGH, GHDC, GHITM,
GHRHR, GIGYF2, GIN1, GINS2, GINS4, GIP, GIT1, GIT2, GJC1, GJD3, GJD4, GLB1L2, GLB1L3, GLCCI1, GLDN, GLG1, GLI3, GLIPR1, GLIS2, GLRA1, GLRX, GLRX2, GLRX3, GLRX5, GLS2,
GLT8D2, GLUD1, GLYATL1, GLYATL2, GLYCTK, GLYR1, GM2A, GMNC, GMNN, GMPPA, GNA12, GNA13, GNA15, GNAI1, GNAI3, GNAL, GNAS, GNAT1, GNB4, GNB5, GNG2, GNMT, GNPAT, GNPDA1, GNPNAT1,
GOLGA1, GOLGA2, GOLGA4, GOLGA7, GOLT1A, GON4L, GORAB, GORASP1, GOSR1, GP1BB, GPALPP1, GPAT4, GPATCH2, GPATCH2L, GPATCH4, GPATCH8, GPBP1, GPBP1L1, GPC6, GPD1L, GPER1, GPIHBP1, GPN2, GPN3, GPNMB,
GPR107, GPR137, GPR137B, GPR137C, GPR157, GPR158, GPR15LG, GPR160, GPR183, GPR20, GPR21, GPR25, GPR4, GPR84, GPRC5C, GPRIN2, GPS1, GPS2, GRAMD1B, GRAMD4, GRB10, GRB7, GRIA1, GRIA2, GRID2,
GRIFIN, GRIK3, GRIN2A, GRINA, GRIP1, GRIP2, GRK6, GRM3, GRM4, GRM7, GRM8, GRN, GRSF1, GSAP, GSDMC, GSDMD, GSDME, GSE1, GSG1L, GSN, GSTA3, GSTA4, GSTCD, GSTO1, GSTO2,
GSTZ1, GTF2B, GTF2E2, GTF2H1, GTF2IRD1, GTF3C1, GTPBP4, GTPBP8, GTSF1, GUCA1C, GUCD1, GUF1, GUK1, GVQW3, GYG1, GYPA, GYS1, H2AC18, H2AC4, H2AC6, H2AX, H2BC12, H2BC18, H2BC21, H2BC26,
H2BC4, H3-4, H3C1, H4C1, HACD1, HACD3, HACE1, HACL2, HAL, HAPLN3, HAS2, HAUS2, HAUS4, HAVCR1, HAX1, HBEGF, HBP1, HCN3, HCRTR2, HDAC11, HDAC2, HDAC3, HDAC5, HDAC6, HDAC7,
HDAC9, HDC, HDGF, HDHD2, HDLBP, HEATR1, HEATR3, HEATR5A, HEATR5B, HEATR6, HEATR9, HECTD1, HECTD2, HECTD4, HECW1, HECW2, HELZ2, HERC3, HERPUD1, HERPUD2, HES1, HES7, HESX1, HEXB, HEXD,
HEXIM2, HEY1, HFE, HGD, HGF, HGH1, HGS, HGSNAT, HHATL, HHLA2, HIBCH, HIF1A, HIF1AN, HIGD1C, HINFP, HINT1, HIP1, HIP1R, HIPK1, HIPK3, HIVEP3, HK1, HK3, HLA-DMA, HLF,
HLTF, HM13, HMBOX1, HMBS, HMCES, HMG20B, HMGA1, HMGA2, HMGCLL1, HMGCR, HMGCS1, HMGCS2, HMGN3, HMGXB3, HMGXB4, HMHB1, HMMR, HMOX1, HMOX2, HNF1A, HNF1B, HNRNPA1, HNRNPA2B1, HNRNPF, HNRNPH1,
HNRNPL, HNRNPU, HNRNPUL1, HOGA1, HOOK3, HOXA11, HOXA2, HOXA5, HOXB2, HOXB6, HOXC10, HOXC6, HOXC9, HPGD, HPR, HPS1, HPS4, HPS5, HPS6, HPSE, HPSE2, HRAS, HRG, HRK, HROB,
HS2ST1, HSBP1L1, HSD11B1, HSD17B2, HSD17B4, HSDL1, HSF1, HSF5, HSP90AA1, HSP90B1, HSPA14, HSPA1A, HSPA1B, HSPA6, HSPA8, HSPB2, HSPB2-C11orf52, HSPB3, HSPB8, HSPD1, HSPE1, HSPE1-MOB4, HTR1A, HTR1D, HTR3B,
HTR3D, HTT, HUNK, HUS1, HUWE1, HVCN1, HYI, HYOU1, IARS1, IBTK, ICA1, ICAM1, ICE2, ID2, ID3, IDE, IDH3A, IDO1, IER5, IFI16, IFI27L1, IFI35, IFI6, IFIH1, IFIT3,
IFNAR1, IFNG, IFNGR2, IFRD1, IFT122, IFT140, IFT27, IFT56, IFT70A, IFT80, IFT81, IFT88, IGDCC4, IGF1, IGF1R, IGF2, IGF2BP1, IGF2BP2, IGF2BP3, IGF2R, IGFBP1, IGFBP3, IGHMBP2, IGHV3-21, IGIP,
IGLV1-40, IGLV6-57, IGSF10, IGSF11, IGSF23, IKBKB, IKBKE, IKBKG, IKZF1, IKZF4, IL10, IL10RA, IL12B, IL16, IL17F, IL17RD, IL18R1, IL19, IL1R2, IL1RAP, IL20, IL20RB, IL23A, IL26, IL27RA,
IL2RB, IL31RA, IL33R, IL37, IL4, IL5, IL6, IL6R, ILF2, IMMP1L, IMMT, IMPA1, INAFM2, ING1, ING2, INHBA, INHBE, INO80, INO80B, INO80B-WBP1, INO80C, INPP4B, INPP5B, INSIG1, INSIG2,
INSYN2B, INTS10, INTS12, INTS13, INTS2, INTS5, INTS7, INTS8, IPCEF1, IPO13, IPO4, IQANK1, IQCC, IQCJ, IQCJ-SCHIP1, IQGAP1, IQGAP2, IQGAP3, IQSEC1, IRAK2, IRF2, IRF2BP2, IRF5, IRF9, IRGC,
IRX4, ISCA2, ISCU, ISG20, ISG20L2, ISL2, ISLR2, ISM2, ISYNA1, ITFG1, ITGA1, ITGA11, ITGA2, ITGA3, ITGA7, ITGA8, ITGA9, ITGAE, ITGB3BP, ITGB4, ITGB5, ITGB8, ITGBL1, ITIH2, ITPR1,
ITPR2, ITSN1, IVD, IVNS1ABP, JADE2, JAG2, JAK1, JMJD1C, JMJD8, JMY, JOSD1, JPH1, JPH3, JRK, JSRP1, JTB, JUN, JUP, KALRN, KANK1, KANSL1, KANSL1L, KANSL2, KANSL3, KARS1,
KAT7, KATNB1, KAZALD1, KBTBD2, KBTBD3, KCMF1, KCNAB1, KCNB1, KCNE2, KCNH1, KCNH3, KCNIP2, KCNJ1, KCNJ15, KCNJ16, KCNJ5, KCNJ8, KCNJ9, KCNMB2, KCNMB3, KCNN2, KCNQ2, KCNT1, KCNV1, KCTD13,
KCTD14, KCTD2, KCTD20, KCTD3, KCTD5, KDELR2, KDM1B, KDM2A, KDM2B, KDM3A, KDM3B, KDM4D, KDM5B, KDM8, KDSR, KHDC1L, KHDC4, KHDRBS3, KIAA0513, KIAA0586, KIAA0753, KIAA1191, KIAA1328, KIAA1614, KIAA1958,
KIF13B, KIF15, KIF16B, KIF18A, KIF1B, KIF20A, KIF21A, KIF22, KIF25, KIF26B, KIF2C, KIF3A, KIF5A, KIFAP3, KIFC2, KIFC3, KITLG, KLB, KLC1, KLF15, KLF4, KLF6, KLHDC1, KLHDC4, KLHDC8A,
KLHDC8B, KLHL10, KLHL20, KLHL23, KLHL24, KLHL27, KLHL3, KLHL31, KLHL36, KLHL7, KLHL8, KLHL9, KLKB1, KMO, KMT2A, KMT2D, KMT2E, KMT5B, KNG1, KNL1, KNOP1, KNSTRN, KNTC1, KPNA2, KPNA4,
KPRP, KRABD1, KRT13, KRT14, KRT18, KRT19, KRT2, KRT23, KRT31, KRT4, KRT40, KRT5, KRT6A, KRT7, KRT71, KRT72, KRT74, KRT86, KRTAP12-3, KRTAP13-1, KRTAP2-2, KRTAP2-3, KRTAP2-4, KRTAP20-1, KRTAP3-1,
KRTAP4-6, KRTAP9-3, KRTAP9-8, KRTCAP2, KRTCAP3, KSR1, KSR2, KTN1, KY, KYAT1, KYAT3, L3MBTL1, LACC1, LACTB2, LAD1, LALBA, LAMA3, LAMA4, LAMB1, LAMB2, LAMB3, LAMB4, LAMC2, LAMC3, LAMP1,
LAMP3, LAMTOR2, LAMTOR5, LANCL2, LAPTM5, LARP1, LARP4, LASP1, LBHD1, LCAT, LCE1F, LCE3D, LCN12, LCN15, LCN2, LCOR, LCP2, LDLRAD3, LDLRAD4, LEAP2, LELP1, LEMD2, LENG8, LEO1, LETM1,
LETM2, LGALS2, LGALS3BP, LGALS8, LGALS9, LGI4, LGMN, LGR6, LHFPL6, LHX2, LHX3, LHX4, LHX6, LHX9, LIAS, LIAT1, LIG3, LIMA1, LIMD1, LIMK1, LIN7A, LINC02881, LINC02898, LINC02914, LINC02961,
LINC03040, LINC03041, LINC03042, LINGO1, LINS1, LIPA, LIPF, LIPM, LIPN, LIPT2, LITAF, LMAN1, LMAN1L, LMBR1, LMCD1, LMF1, LMLN, LMNA, LMNB1, LMNTD1, LMO4, LMO7, LNPK, LOC102723971, LOC645967,
LONP1, LONP2, LOX, LOXL3, LPAR3, LPCAT1, LPP, LRATD2, LRCH3, LRFN2, LRFN4, LRIG3, LRMDA, LRP1, LRP12, LRP1B, LRP3, LRP6, LRRC14, LRRC26, LRRC27, LRRC28, LRRC34, LRRC36, LRRC37A3,
LRRC40, LRRC41, LRRC58, LRRC59, LRRCC1, LRRFIP2, LRRK1, LRRTM2, LRRTM3, LRSAM1, LRWD1, LSAMP, LSG1, LSM12, LSM5, LSM6, LSR, LTA4H, LTAP1, LTB, LTBP3, LTO1, LUC7L, LUC7L3, LUZP2,
LUZP6, LY6D, LY6L, LY9, LYPD3, LYPLAL1, LYRM9, LZTFL1, LZTS2, M1AP, MACC1, MACROD1, MACROH2A1, MAD1L1, MADD, MAEL, MAF, MAF1, MAFK, MAGEF1, MAGI1, MAGI3, MAGIX, MAL2, MALT1,
MAMDC4, MAML1, MAML3, MAN2A2, MAN2B1, MANF, MAOA, MAP1LC3B, MAP1LC3B2, MAP2, MAP2K5, MAP2K7, MAP3K12, MAP3K14, MAP3K4, MAP3K7CL, MAP4K1, MAP4K2, MAP4K5, MAP7D1, MAP9, MAPK1, MAPK10, MAPK14, MAPK1IP1L,
MAPK6, MAPK7, MAPK8IP1, MAPKAP1, MAPKAPK5, MAPRE2, MAPRE3, MARCHF10, MARCHF2, MARCHF3, MARCHF5, MARCHF9, MARCOL, MARF1, MARK3, MARK4, MARS1, MARVELD3, MASP1, MAST2, MAST4, MAT2B, MATCAP1, MATCAP2, MATN1,
MATN2, MATR3, MAX, MAZ, MB, MBD5, MBD6, MBLAC2, MBNL2, MBP, MBTD1, MBTPS1, MBTPS2, MCAM, MCAT, MCC, MCCC1, MCF2, MCF2L, MCF2L2, MCHR1, MCIDAS, MCL1, MCM10, MCM3AP,
MCM4, MCRIP1, MCRIP2, MCRS1, MCTP1, MCUR1, MDH2, MDM2, MDM4, MDP1, ME2, ME3, MEA1, MECOM, MED11, MED12L, MED13, MED13L, MED14, MED17, MED21, MED22, MED24, MED31, MED4,
MEF2A, MEF2C, MEF2D, MEGF10, MEGF11, MEGF8, MEIOC, MEIS2, MEMO1, MEP1B, MEPE, MET, METAP2, METTL1, METTL13, METTL15, METTL21A, METTL22, METTL25, METTL25B, METTL26, METTL2A, METTL3, METTL5, METTL9,
MEX3A, MFAP1, MFAP3, MFN1, MFNG, MFRP, MFSD1, MFSD6, MGAT4B, MGAT4C, MGLL, MGRN1, MGST1, MGST3, MIA2, MIA3, MICAL2, MICAL3, MID1IP1, MIDN, MIEF2, MIER3, MIF, MINDY1, MINDY2,
MIOS, MIPOL1, MIR9-1HG, MIS18BP1, MIX23, MIXL1, MKI67, MKKS, MKNK1, MKRN1, MKRN2OS, MKS1, MLH1, MLKL, MLLT6, MLX, MLXIPL, MLYCD, MMAB, MMACHC, MMADHC, MME, MMP16, MMP19, MMP24,
MMP24OS, MMP28, MMRN2, MMS19, MNAT1, MND1, MOAP1, MOG, MOK, MON1B, MON2, MORC1, MORC2, MORC3, MORF4L1, MORN1, MORN3, MORN5, MOS, MOV10L1, MPC2, MPDU1, MPG, MPHOSPH9, MPI
